Organism: Homo sapiens
Source: Enrichr library GO Biological Process 2026
Set type: genes annotated to a Gene Ontology biological process
Resource: http://www.geneontology.org/

Genes (59):
ADAM17 ADRA2A AFAP1L2 AGR2 AGT ANTXR1 CBL CBLB CBLC CCDC88A CDH13 CEACAM1 CNOT9 DAB2IP DGKD DUSP3 EGFR ERRFI1 FBXW7 FER GPER1 HAP1 HIP1 HIP1R IFI6
ITGA1 MMP9 MVB12A MVB12B MVP NEU3 NPPA NUP62 PDE6G PDE6H PLAU PLAUR PTK6 PTPN12 PTPN2 PTPN3 PTPRJ RALA RALB RHBDF1 RHBDF2 RNF115 RNF126 SACK1B SH3GL2
SHKBP1 SPRY1 SPRY2 SPRY3 SPRY4 TGFB1 TSG101 WDR54 ZFYVE28

Set: Regulation of Epidermal Growth Factor Receptor Signaling Pathway (GO:0042058)
